# ERYTHROMYCIN

Organism: Homo sapiens
Source: DGIdb

Targets (23):
- IL17A (interleukin 17A): NCI
- CYP2D6 (cytochrome P450 family 2 subfamily D member 6 (gene/pseudogene)): DTC
- BCL2 (BCL2 apoptosis regulator): NCI
- MLNR (motilin receptor): agonist; GuideToPharmacology
- TRH (thyrotropin releasing hormone): NCI
- RPSA (ribosomal protein SA): inhibitor; ChEMBL
- CYP2C19 (cytochrome P450 family 2 subfamily C member 19): DTC
- CYP1A2 (cytochrome P450 family 1 subfamily A member 2): DTC
- MRPL36 (mitochondrial ribosomal protein L36): inhibitor; ChEMBL
- ABCC2 (ATP binding cassette subfamily C member 2): PharmGKB
- CYP3A4 (cytochrome P450 family 3 subfamily A member 4): DTC
- SLCO1B1 (solute carrier organic anion transporter family member 1B1): PharmGKB
- ABCB1 (ATP binding cassette subfamily B member 1): PharmGKB
- ABCC1 (ATP binding cassette subfamily C member 1 (ABCC1 blood group)): NCI
- G6PD (glucose-6-phosphate dehydrogenase): FDA
- KCNH2 (potassium voltage-gated channel subfamily H member 2): PharmGKB
- F2RL1 (F2R like trypsin receptor 1): DTC
- PLK1 (polo like kinase 1): DTC
- NR1I2 (nuclear receptor subfamily 1 group I member 2): PharmGKB
- IL1B (interleukin 1 beta): NCI
- CYP2C9 (cytochrome P450 family 2 subfamily C member 9): DTC
- BAX (BCL2 associated X, apoptosis regulator): NCI
- XDH (xanthine dehydrogenase): NCI
